canalicular bile acid transport
Homo sapiens, Gene Ontology annotations

Enables the transfer of bile acid from one side of a hepatocyte plasma membrane into a bile canaliculus. Bile canaliculi are the thin tubes formed by hepatocyte membranes. Bile acids are any of a group of steroid carboxylic acids occurring in bile, where they are present as the sodium salts of their amides with glycine or taurine.

Identifier: GO:0015722
Parent terms: is a bile acid and bile salt transport; is a secretion
Aspect: biological process
Evidence codes: IBA biological aspect of ancestor; IDA direct assay; IEA electronic annotation; IMP mutant phenotype; ISS sequence or structural similarity

Genes annotated directly (2):
- MIP (major intrinsic protein of lens fiber): involved in, IEA
- ABCB11 (ATP binding cassette subfamily B member 11): involved in, IMP PMID:20398791; IMP PMID:22262466; IDA PMID:32203132; ISS; 2 more
